Organism: Caenorhabditis elegans
Source: WormEnrichr library GO Biological Process AutoRIF Predicted zscore
Set type: genes predicted for the term from their co-expression with genes already linked to it

Genes (200):
abi-1, acl-8, acly-2, acs-13, acs-19, acs-4, B0546.3, bath-40, bris-1, btbd-10, C01F1.6, C03H5.6, C06A1.4, C25A11.10, C27D9.1, C39D10.7, car-1, cbd-1, cdc-48.1, cdk-12, ced-3, cey-2, cgh-1, chc-1, chs-1,
clh-5, cnk-1, cnt-1, cpar-1, cpg-1, cpg-2, ctns-1, cye-1, cyld-1, cyp-31A2, D1044.6, D2096.12, dab-1, dagl-2, daz-1, dbn-1, dgk-4, dgtr-1, dhhc-8, dkf-2, eat-6, efa-6, efr-3, egg-1, egg-2,
egg-3, egg-4, egg-6, egl-4, elli-1, exoc-8, F13B12.6, F22G12.4, F33E11.3, F41H10.3, F43D2.2, F45F2.10, F53C11.5, F53F8.5, F54E12.2, F55A11.7, F56C9.10, gei-17, gfat-1, gfat-2, gla-3, gld-1, gldi-2, gldi-5, gln-5,
gtbp-1, haf-2, hipr-1, hpo-11, hrde-1, hum-1, hxk-1, ida-1, ikke-1, ima-2, inpp-4B, inpp-5K, itsn-1, kca-1, kin-4, larp-5, lat-1, lin-23, lin-36, lin-41, lin-45, lip-1, M01B12.4, M04F3.5, M106.2,
maco-1, maph-1.2, max-2, memi-1, memi-2, memi-3, mesp-1, mex-1, mex-5, mrp-4, mtm-6, nfx-1, nhl-2, npp-14, npp-7, npp-9, nprt-1, nte-1, oma-2, osta-3, par-3, parp-1, pcf-11, perm-1, perm-2,
perm-4, pipp-4P, pis-1, pitr-1, pkc-1, plk-3, pod-1, ppm-1.A, pqn-20, ptc-1, ptpn-22, puf-10, puf-11, puf-3, puf-5, pup-2, pygl-1, R04D3.3, R10H10.7, rabx-5, ret-1, rfip-2, rimb-1, rme-2, rml-1,
rnp-8, rskn-1, scav-2, scrm-1, sel-5, skn-1, slfl-5, slmp-1, sqv-1, sqv-2, sqv-5, T04A8.7, T04C9.1, T09F3.2, T19B4.5, T23B12.6, T24D1.3, T26A8.4, T28B11.1, tbc-8, tcc-1, tsg-101, ubxn-3, unc-11, unc-16,
unc-34, unc-60, vab-1, vacl-14, vbh-1, vha-7, vps-15, vps-35, W04A8.6, wdr-5.3, wip-1, xnd-1, Y41D4B.4, Y41E3.7, Y49G5B.1, Y50D7A.8, Y51F10.3, Y54G2A.26, Y55B1AR.2, Y56A3A.16, Y59A8B.21, Y65A5A.2, ZC266.1, zfp-1, zyg-9

Gene list: positive regulation of phagocytosis, engulfment (GO:0060100)
